Organism: Homo sapiens
Source: Enrichr library PFOCR Pathways 2023
Set type: genes read from a pathway figure of a published paper
Resource: https://pfocr.wikipathways.org/

Genes (9):
CD40, IRAK1, MYD88, NLRC3, NLRP12, NLRX1, RELB, TRAF3, TRAF6

Gene set: PMC4001041 F1
Study: PMC4001041
